Organism: Homo sapiens
Source: Enrichr library ARCHS4 Tissues
Set type: genes most highly and specifically expressed in a cell line or tissue across uniformly processed public RNA-seq samples
Resource: http://amp.pharm.mssm.edu/archs4

Genes (2311):
CCDC74A PDGFC ADAM23 MYH13 MMP11 FOXL1 MXRA8 TCAF1P1 ANKFN1 MKX TP53TG5 GNRH1 SEC24D LRP5 VEPH1 SNAI2 TEAD4 TAGLN DRP2 SOD3 DBIL5P VSTM2L NRXN2 HS3ST3A1 MAB21L1
PURG TEX36 DIXDC1 SLC24A3 CUEDC1 MID1 PLCB4 HMGA1P8 NR1D1 ATP6V1B1 FCF1P2 YAP1P1 MOCOS NCEH1 TUB ERF SERPINE1 CTHRC1 HNRNPA1P49 MYO1H COL7A1 PLEKHG5 CASKIN2 MFAP5 CMKLR2
DAB2IP PDLIM5 SLC12A4 INHBE NUTF2P2 DOK4 FGF18 METRNL OR1E1 HSFX1 KCTD16 LIPI FAM180A HMGB3P24 FCRLB RCN3 OLFML1 LAMC2 OSTN FAM114A1 CRIM1 LRRC71 RNF182 CLEC11A NAB2
CRISPLD1 DYNLT4 KLHL10 PROS1 EPHA2 RFLNA INHBA GREM1 PTPRG FOXC2 SLC1A4 LACC1 TMEM63B GPX7 SNX25 C1QTNF5 HEPH OLFM2 CYGB H3P4 TGFB1 SVEP1 EGFR ZIC1 TOX2
NUTM2G H2BW2 HSPB6 SLC7A1 GPR68 PCOLCE2 UBQLNL TNFRSF10D PKD1 HEYL DZIP1L EPHX1 PCDHGB3 PDF PRAF2 A4GNT IKBKGP1 PTGFR FGF5 AHNAK2 ROS1 SEPTIN5 TENM2 VN1R107P SHROOM2
GLI2 SLC35B2 RTEL1 RTL1 MGAT4B ACTN1 KIAA1549L ANKRD34A FBXL22 KCNMA1 MEOX2 ITGA3 SMURF2P1 NPR3 MMP16 ZNF469 SLC35B3 NPAS1 LTBP2 CENPB ZNF777 ARHGAP42 SEPTIN8 NTF4 LBX2
NOMO1 RHBDL1 RAB40AL TMEM26 ALDH1A3 TOR1B LRRC73 FN1 PRX ZNF106 COLGALT2 LEPR HSPA8P4 ZNF512B ZNF883 MFAP3 TBCEL CHPF SNTA1 CHST14 WNT16 CSPG4 DDX43 SHISA4 PSKH1
MICAL2 SMYD2 PPP1R14C PANX1 HSPG2 NTM DLG4 ZNF311 IQCH FTLP15 JAM3 PPAN-P2RY11 SNRPCP9 IGFBP5 SMURF2 VEGFC OR52V1P P4HA2 SATB2 ZSCAN12P1 TRPA1 EFEMP1 TSNAXIP1 PTPRU LSM12P1
MMP17 GNG12 MUC5AC CCL26 MSRB3 UGDH BFSP1 NT5E SAMD9 YAP1 SLC9A3 ARHGAP10 ZDHHC1 TRIM26BP ADPRH CHRDL2 PABPC4L NRSN2 IL11RA MN1 PFN1P8 CDC42BPB ADAM12 FKBP10 SLC17A9
MROH9 EYA2 FOXS1 ALG1L6P SOCS5 ALX4 OR2A42 KDM4D PCDHA7 CPLANE2 ANKRD26P1 PDE1C COL4A4 CDYL2 FBN2 DNASE1L2 EBF2 RPL9P29 MAP3K7CL ISLR KRT9 TECTA SLC35G6 AFAP1 ID4
PLGLB2 FOXD4 CYS1 ADAMTS10 ALDH1L2 HTRA1 ZKSCAN8P1 DIP2C MYBL1 ARVCF ACSBG2 EBF1 CDC42EP2 PRR12 PXDN BMS1P3 PCDH18 PTPN21 RAG1 EFHD1 ERICH6B SLC25A36P1 BCL9L CALD1 DEFB109D
IRX5 AKT1S1 GAPDHS MLPH DRD1 ZCCHC24 VSTM4 COL8A1 RPTN TSKU SRSF9P1 FBXW11P1 LAMA3 PRR5L EVC2 INHCAP TFE3 COL16A1 PLPP3 CSDC2 CAMSAP2 HIRA ROM1 TSNAX-DISC1 ZSCAN20
MFAP4 MOXD1 NUDT4P2 TMEM47 SPATA18 TP53I11 BEND3P1 NUTM2D ANKRD18EP LYARP1 RPL29P19 TRAM1L1 EVA1B CNTNAP1 FMN2 FNDC1 OR2A20P HNRNPA1P16 TWSG1 UNC5B HYDIN2 ARR3 LHX4 PTX3 ADRA1D
EPHA3 COL6A1 EPS8 MAPRE3 PTPDC1 S100A2 DEFB109B CHAC1 KCNQ5 IL17D PCDHGA9 IDUA CCN2 TBX18 ADAMTS2 CTXN1 CCDC110 GPAT2 TOB2P1 FZD2 ZNF768 SPRED2 ZSWIM2 NT5CP1 GGN
ZNF205 ETV2 KDELR3 PPP2R5B VMO1 MAGED4 MYOCD FIBCD1 FMOD PHB1P9 IL36R TMEM190 KRT87P MAGED4B RAET1G DNAI3 MSC GARS1 CACNA1C KRT18P34 NUAK1 PCSK9 PFN1P3 ERVFRD-3 SLC1A5
DNAJB4 TMEM92 RRAS SERPINA9 PPP1R26 LATS2 TMEM214 GPR156 FKBP7 PLXNA1 P2RX6 PTGFRN TBC1D3P5 ZNF239 ERRFI1 MYO1C KRTAP1-1 RAI1 CCN5 SMIM10 MEGF8 PHLDA2 SRP68P1 CNN1 ECM2
HRAS PDPK2P CLEC3B KLF16 AJUBA MBTPS2 SRY NUDT18 ZNF541 DLX2 BDKRB2 CRYBG3 FBXL9P TPM4 SLC22A14 COPZ2 NPY4R DNASE1L1 DBN1 POM121B COX4I1P2 LRFN3 RPL23AP49 PHACTR2P1 TRAM2
KCTD5 GREM2 RAP1AP HNRNPA3P9 NANOS3 POPDC1 GLT8D2 DKK2 ITGA8 FST BACE1 PLAC8L1 GASK1B DSP PLK2 MYH15 GNL3LP1 VCL SPX OR6L2P ERFE TMEM117 SUSD5 LY6K ST6GALNAC4
MTCO1P28 ASS1 ZBED8 SMCO3 PLEKHA4 POSTN KRT34 TRMT61A PALLD PLCD1 SERTAD4 HSD3BP5 FZD6 DPY19L2P3 TAF7L RAMP1 DDAH1 SLC26A10P EPAS1 CST6 ELK1 SRPX TGM2 ROR2 PCDHA3
CCDC192 TGFB1I1 TTC3P1 PMP22 RIPPLY1 SMIM21 SFRP4 PCDHB18P KRT19 CTSZ AHNAK XBP1P1 GGACT RUSC2 PRPH2 CDR2L AADAT H3-7 ALX3 GSC TRPC4 URAHP PFN1P6 KRTAP5-2 CYP1B1
CSF1 LYPD1 IGFBP6 NLRP10 SMCO2 EN1 FAM219A UBE2D3P3 ATP10D CYP2F2P AVEN KCNS3 WFDC3 TTLL1 CRHR2 SSC4D ARHGEF40 GLI4 EXT2 IL34 UBE2U ATP10A GOLGA8VP CAB39L DKK3
CRYAB CALML6 PCDHB4 ADGRA2 SLC27A4 CDH11 ADGRB2 PHC1P1 DZIP1 CRYBB3 ADAM33 CCIN PLXNA2 UBE2FP1 PLA2G12AP1 RAPH1 DEFB108B FSBP DAGLA CBARP CNGA3 FAM47C PLSCR4 KRT86 HHIP
WFDC10B BAHCC1 MTCO2P16 SLC28A3 OR7E154P EHD3 CXCL12 HMGB3P7 PRSS3 PCNPP1 RIPK4 CLDN14 GATA6 CETN4P OR7M1P NEK6 PDE5A B3GALT6 ISOC2 STK32B OR10AE1P FAM171A2 FBXL7 ADRA2C DPYSL4
DEPDC7 PEX12 PLXND1 SMAD6 TRIM3 TMEM255B TAFA3 NTF3 COL11A1 KCNK15 PCDH10 RAB34 ALCAM ADAMTS14 CATSPER1 NHS CTIF NPR2 TWIST2 HGF ZNF358 KLHL38 CCND1 GABRE RHOBTB1
C1QTNF9B XXYLT1 IFNE RARB COL5A3 SLC66A1LP ARHGEF16 ATAD3A TBX15 NUDT11 PLAT RXFP1 KANK2 B4GALT2 TREX2 CLIC3 TICRR COL5A2 SYNDIG1 PCDHGA7 PRRX1 ACOX2 GOLGA8Q TMEM59L DPY19L2P5
GEM OR7E22P SPATA31F1 TCEA3 ADAMTS15 HRNR SERPINH1 FZD7 LAMA4 PKD1P5 SEMA7A ARHGAP24 TSLIG3A CDKN2B SESN2 TWIST1 CUL7 RND3 HPX PLEKHG4 ALPL AMIGO2 ARHGEF33 CPED1 PDCD1LG2
C1S PCDHGB5 PRDX1P1 TUBB8P2 OLFML2B MAP1LC3A WNT9A ULBP1 HSPD1P11 SYNPO FIBIN TRIM47 PCDH19 RHOJ MOGS NEO1 CCDC190 RAB27B CGB5 PCDHGB7 WBP1LP2 BNC2 TMEM217 ZFP28 USP32P3
P4HA3 LRRC75B ALDH4A1 ERICH2 ARHGEF17 BLID S100A13 TUSC3 SLC25A15 OPN1SW MLN NCKAP5 NLGN2 CERCAM PRCD PDE3A LMCD1 PLS3 RTL3 SH3PXD2A JADE3 KLHDC7B HBEGF ATP8B1 PLOD2
COL14A1 TEX22 DGKI IGFBP1 GPC1 PRSS53 ARHGAP31 RTL8B ANKRD26P4 FRMD7 OR7E7P IGFBP7 EDA2R SPOCD1 SLC22A3 KRABD1 KCNIP3 ZBTB45P1 SMAD3 PSG4 OR7E2P SLC6A9 AP1S1 GPR88 P4HA1
SLC1A1 FBLN2 MEIS3P1 INF2 FBLIM1 DLGAP4 TUBB8P1 VSTM5 CTAGE8 ZNF887P TTLL11 SLC34A3 COL6A2 ARMS2 SLC41A1 SGCD KRT33B RHOC ACTRT3 H1-9P OSR1 SNX9 TNFAIP6 PAX1 RRAD
CARM1 QSOX1 PSMD4P1 PIWIL4 COL25A1 RBPMS FZD9 BAG3 DEFB124 SPSB1 ECM1 SVIL2P TM4SF1 WNT2 TNFRSF12A CDH24 EMP1 TMEM200A PLPPR4 SORCS2 IL26 BMS1P11 BBC3 ENO4 CEP170B
MYO1D SRM PID1 DEUP1 BEND6 KCNT2 OCLM GALNT10 COL21A1 CCL2 PCDHGB2 NLRX1 AEBP1 METTL27 PKP1 ZBED6 PRKD1 DAB2 EDNRA FGFRL1 DACT1 CTBP2P8 GSTT2B PIAS3 SIX1
TSLP LRRC32 CRABP2 DLX1 FSHR HSF2BP JAG1 FAM187A MAMSTR STX1A NXN TSPAN17 IFITM10 HTRA3 CPZ SLC49A3 SLC30A1 DOLK MFAP3L BRINP1 ZSCAN23 TNFRSF11B PRKG1 CACNA2D1 MTSS2
LMF2 TMEM115 STEAP3 POPDC3 SYPL2 PCK2 CNOT6LP1 PCDHB8 SNX25P1 GMNC ASAP2 REP15 MTMR11 BCL2L2-PABPN1 SCN9A ACTG1P3 FAM27B SIRPA NACAD CBR3 UBL4B NTN3 TUSC1 PTPN14 SLC7A11
PTCHD3P1 DNAAF19 RARRES1 ITPR3 TBC1D2 ATN1 EHD2 PIEZO2 ME1 H2BP1 GTF2H4 ZNF423 PLEC MBLAC2 SEMA5A JOSD2 COL13A1 ZNRF2P2 LYNX1 KITLG PJVK PAICSP1 DNAAF3 EVI5L TNS1
PCDHGB1 PODN ABLIM3 B3GNT9 HASPIN ABL1 CCDC87 FERMT2 ICAM5 CICP14 SLIT3 INHA FLNC RIMBP3B ACTL10 CHSY3 FBN1 DAAM2 CTAGE7P MICOS10-NBL1 RPS6KA2 SKI GPR75 BEND3P3 PCDHGB9P
MICALL1 CLIP3 MTCL1 VSIG8 AK3P3 ZNF300P1 DSE SPATA22 OR7E13P SCX VPS37D CD248 SYDE1 IRX3 FSTL1 ASIC1 ARHGEF34P FAM90A2P TMEM256-PLSCR3 CAVIN4 ISY1-RAB43 MAB21L2 FAM86MP LIMA1 CLIC4
IFNWP19 TRIM32 CCDC116 ATOH8 CRAT CTU2 TPM2 PHETA2 KIF20A IFNWP2 AMH SEPTIN10 THSD1 CATSPERT DIAPH3 AGRN SLC52A2 TRH SMARCA1 LRRC66 RAI14 OTUB2 TMEM151A SORBS2 BMS1P10
DYRK3 HAPLN3 ATP8B2 GRAMD2B PALM NME5 SLC39A14 BPI MTCL3 BNIP3P5 AK3P5 DVL1 SLC1A7 SDC2 GRIA3 ISM1 PRRX2 CCN1 CAP2 KCTD12 KIAA1217 PABPC1P4 LDHAL6B MXRA7 ADAMTS7P3
LIMS4 PFN1P2 GLIS3 ELOVL2 FHAD1 FRMPD4 RIPOR1 NPPB HIGD1AP11 ZNF132 ACKR3 EPHA5 KLHL29 OR10A6 RAB7B IBSP TRIM62 CAVIN1 SETD7 HSD17B1P1 FOXL2 WLS ANGPTL2 COL22A1 E2F7
FNDC10 AXL SNED1 EDIL3 AFP TEK TMEM119 FAM90A20 ELOVL3 LY96 ALG1L9P JRKL PCDHB7 HGH1 BAIAP2L2 MC1R RAB23 COL4A2 MEDAG NAP1L3 FAM90A11 UBE2CP1 OLFML3 FBLN1 MMP14
CDR2 ITGBL1 STON1-GTF2A1L SLC9A5 UAP1L1 TMEM54 CKAP4 PROB1 MGARP RSPO3 AHRR IQSEC2 RHBDF1 IFT70A NGEF ARSI NRG1 GPSM1 MESP2 CALHM2 NID1 JDP2 CLDN18 KLF9 LYPD6B
RASA3 KLRA1P DSTNP1 OR1F1 TAS2R20 ADAMTSL1 CCKAR PRICKLE2 CHST1 LMOD1 SBSN SNPH TSSK5P DYNC2H1 BMP4 KCNA1 PI16 CLDN20 CLIP4 CDKN1A S100A16 TNFSF9 LRFN4 CDC42EP5 BMPER
UAP1 PVR LDB2 FAM86HP SLC36A1 KLC2 ITGB5 HSPD1P16 PALM2AKAP2 LUM SLC4A2 ASAH2 GLI3 PEAR1 CCDC89 TAS2R5 TGFB3 ARSJ MYO1E ZNF560 POFUT2 CDSN B4GALNT1 IMPG1 NACC1
PXDC1 ANKRD52 NAT14 TP53I3 RAB41 SLC25A43 SH3BP4 FZD8 TRPV4 TIMP3 FAM53A PHLDB2 CSPG4P13 TPST1 SCARF2 SRRM5 PLPP4 OR5E1P VPS37C APCDD1L SULF1 NHLRC1 PROSER2 SEC14L1P1 OR2A7
MOCS1 DNAH5 SHOX2 PCDHGC4 ANGPTL1 LOX PTGES COL8A2 OPLAH CFAP184 FHL2 FOSL1 BAMBI ENPP7P4 FGF16 ANLN ELF4 FHOD1 IGFBP4 GRIN2D THAP10 PHGDH MINAR1 CAV1 DIRC1
IFNA20P PYCR1 VCAN GPX8 EPGN ADGRL2 ENDOD1 KIF26B GJD3 SACS NALCN ADIRF TCEA1P4 DHFRP1 DKK1 HHIPL2 KIF7 RCAN1 NEXN AZIN2 NID2 EML1 MRAS GLTPD2 SNX21
H2BP2 SMIM13 PDGFRB SPIRE1 WASHC2FP ID3 SAMD14 ZNF319 GLIS1 ACVR1 DLX5 PCDHGB4 GALNT1 CYBRD1 HTATSF1P2 PSCA PEA15 USP17L7 HTR1B RBFOX2 FERMT1 CBLN3 CCDC102A PCDHGA4 KRT18P62
IGIP TRIB3 PTGS2 ADAMTS13 CCDC92 VN1R83P SH3D19 EFEMP2 SNX18P7 CCNB3 KCNG1 ZNF572 PLBD2 CYP2G1P HPS6 NFATC4 LRP4 ITGB1BP2 EYA4 TRABD2B HSPA12A TUBB3 SCAF1 SERPINB8 ADAM9
KCNS2 EHBP1L1 PIEZO1 DFFBP1 CHST15 RGMB MFGE8 MT1L BOK LRRC20 ANTXR1 RTEL1-TNFRSF6B GNB3 TLCD1 SNX12 INSYN2B RHCE NHERF2 CALU OSBPL5 ZFP41 DKKL1 PAPPA2 FHL3 SH3PXD2B
KLF2 ZNF628 POGLUT2 GTF2IP14 EGF SUGCT UBE2FP3 CMTM1 CCN4 AVPI1 ZNF491 CST2 LPAR1 MSH4 CSPG4P11 RSPO2 LMO7 SLC22A4 GOLGA8M FBLN5 MYOZ2 ZBTB45 SLFNL1 NAGLU CDRT15
HRCT1 COMP OTOGL WFS1 NOX1 UCHL1 PARD3B CORO6 TPM1 GLIS2 KLHL17 GRB10 ESM1 ZNF833P SERP2 VN1R108P SLC22A15 GPNMB AGTR1 SDHDP6 AKAP12 TMEM100 MXRA5Y LGR4 SLC2A4RG
FBLL1 NALF1 PRICKLE1 PLEKHN1 ESPNL PKDREJ MRGPRF PGAM1P4 LDLRAD2 DCDC2B UACA PARP3 CCDC71L PLPPR2 LAMB2 SCUBE3 TMEM121 BDKRB1 RPS6KA4 AKR1E2 GXYLT2 EFS IGSF5 KRT75 NGF
SPATA9 MAPK11 LONRF2P1 MED28P3 ADAMTS12 PCDHGA12 ASPN GPR39 SHANK1 FRMD6 XG CICP16 THBS1 MSL3B NEK11 LRCH2 INPPL1 BCL2L2 CCDC80 TGM1 ASNS DDR2 C1GALT1C1L RRBP1 PAPPA
ARL9 WNT5A DOK5 IGFBP2 SIX5 KRT39 PRRG1 MAST2 SEC14L2 OSGIN1 LAMC1 DIRAS1 ROR1 ACOT12 PLXNB2 NT5C1B GAL3ST2 DIRAS3 REM1 THBS2 VEGFA GDF10 PBK TGFBI WWTR1
RGS20 RHOQP1 NUTM2A ARPC4-TTLL3 DPYSL3 CCDC71 EIF4EBP1P1 DAPK3 ZNF229 ENPP2 PCDHGA11 LGR5 SUGT1P1 VAX2 KRT80 CHPF2 FAM167B SIX2 ULBP2 NNMT RIBC2 TULP3 RPSAP70 SH2D5 SNAPC2
ITGB1 TLCD3A GBE1 SEMA3B MYH9 GAS6 ADRA1B ZNF354C SNAI1 TSPAN11 ZNF454 ELOCP19 IGDCC4 NQO1 RAB11FIP1P1 MEGF6 FOXD4L5 ELN MTAPP2 TRIP10 SHC1 MRAP2 AHR DNM1P34 COL4A1
LRP11 PCBP4 CYCSP52 GDNF PCDHB5 FSIP1 EPYC PLAU SPATA25 ENAH TDO2 VGLL3 TSSK4 ZNF112 NOTCH2 ACTA2 LZTS2 QRICH2 TMEM198 HKDC1 SYNC RAB43P1 CILP2 KLF17P2 ARHGEF5
SEC24A DPY19L1 SH3RF1 PTGIS NRBP2 CGB7 TMEM185B SLFN12 CA12 SMAD7 LAYN TESK1 HNRNPA1P59 SERPINB7 SLC10A3 ITGB3 DOCK1 IGLV5-52 FSCN1 MTATP6P16 NXPH3 KIAA1755 ZBTB47 HLA-Z MMP19
CD109 NEK7 ALPK2 LAMB3 SRXN1 TNS2 KRT7 PPIC CYSRT1 CAMK2N2 ZFHX4 ACTG2 NR2F2 DMPK GAS2L1 CEL ADAM15 FAM43A S100A3 DUSP8P5 SALL4P7 PAPOLB MDFI PIP5K1C PRPS1P2
CRYZP1 ITGA5 PTGER1 BMS1P13 ANKRD61 INO80B-WBP1 LRRC8E MAMLD1 CNRIP1 KCNH1 SLC38A5 SERPINE2 NOTCH3 MPRIPP1 ERCC6 NAV1 LIMS2 SMPD1 COXFA4L2 ITGAV MTX1LP WWC2 TVP23C-CDRT4 CTAGE1 TAF9BP2
TGFB2 KIRREL1 GOLGA6L5P PRR15 SHISAL1 CAV2 TANC1 PIGCP1 PPP1R14A UCN2 TNXB TSPAN9 BNC1 PLOD3 SLC10A5 ADCY6 LMO7DN ZDHHC9 ALDH3A1 IFT140 SHBG PLA2R1 MARCKSL1P1 KCNK2 ABI3BP
LRRC46 PYGO1 CHRNA9 LURAP1L NCAM2 GJA1 TAFA5 MAP6D1 SERPINB2 GPR17 ARHGAP39 ULBP3 SASH1 PCBP2P1 SMARCD3 SCML2P2 OXCT2P1 P2RY4 HCN2 NDST1 TAS2R10 HMGA1P2 SLC35C1 STBD1 TMPRSS9
MEX3B PRR22 CITED2 MPP3 TAX1BP3 PDGFRA SSPN CNTN3 NTAN1P2 IL12A MRC2 EPS8L2 BICC1 SPRY3 RPSAP72 COL6A3 PTPRM FAP PFN4 FERP1 GALNT2 IL11 WNT5B PHLDA3 HSPB8
GPR176 ADAMTS6 SH3BP5L KRT16 GPAA1P1 PORCN CAVIN3 P3H4 ELFN1 AMOTL2 EBAG9P1 MYO7B FNDC4 TRPC1 FGF14 POM121L9P SLC26A1 CLTCL1 BST1 FKBP14 PEDS1-UBE2V1 MLF2 OXTR DDI2 MAFK
TDRD1 MARCHF4 CCDC188 AMOTL1 PI4K2A IER5L TAS2R14 ZNF837 GDF15 RPS15AP36 ZNF575 ZNF29P PRUNE2 TENT5B KRT32 FAM186B RTP3 PTK7 PLAC9 BBOF1 JPH2 SEMA3F STEAP1B CTF1 SGCE
OR2C3 COL10A1 RIMS1 PKNOX2 COL3A1 SORBS3 EBF3 YY2 LMF1 SYT8 HOMER3 BMP1 PTPRQ GFRA1 TUBB6 PTMS SLC38A12 HR SIX4 RPSAP52 SNRPCP3 FSTL3 LOXL1 ZIC4 SCN8A
PCDHB6 VSIG10L TRIP6 RASIP1 ZFYVE9 OR7E12P PRR16 RPS9P1 ANOS1 DIPK1A PAPSS2 RSL24D1P6 TXNRD3 MSTO2P ASB5 KRT14 SHLD2P3 KCTD17 LRP3 GPER1 HIC1 GIPC1 MUC1 DNAH10 TMEM171
FAM218A KLF12 PHF13 FABP3 CLCF1 STARD13 ABHD16B FGD1 PDLIM4 ADAMTS7 CPEB2 SGCG ACTBL2 SPARC FAM133A PIGZ HAPLN1 SLC45A1 IPO4 DIRC3 ZBTB45P2 TMX2P1 SPDYE17 FHL1 PSORS1C1
PDE4A BRSK1 GDF6 ZNF703 EVC TRL-AAG2-3 BOC CNTF PLPP7 SRPX2 LRRC43 SERTAD2 OSR2 LCA5 GPC6 TPBG SENP3 ABHD4 THY1 HERC2P10 UST GSDME PRSS23 AKR7A2P1 HCG22
OVCH2 THAP8 COL11A2 ENTPD7 OPCML CRIP2 TSPAN4 QRFP JCAD VIT TBC1D19 ZMYND19 GSTT2 AOX1 HMCN1 ANGPTL5 DES KLF4 DSCC1 TGFBR3L SCARA3 FAM86JP CDC42EP3 LOXL3 PDZRN3
CNTNAP3P2 THBS3 ATOSB COL5A1 TIMP2 DMRTA1 DDTP1 PCDHGC5 OSCP1 BCAR1 NCR3LG1 ASS1P10 TMEM184B KCNJ12 SNRPGP12 GPC4 IGFL3 KRABD3 NXPH4 LVRN SSC5D LTBP1 NECTIN3 SPRY4 CFAP58
EOGT OR7E157P TEAD3 IMP3P2 HMGB3P20 LIF DLX3 HAS2 SERINC2 TUBA3D NEK10 TSSK6 FLG TBX2 PKD1L1 PTPN13 FLNA HMGN1P3 TBC1D16 HTR7 IER3 SH3RF3 BARX1 PCDHA6 CORO2B
GFPT2 WDR88 ADGRL4 BMS1P22 PDE7B BCAR3 PCDHB3 ZNF287 ITGA10 ABCA4 ATP6V1G3 BDNF CACNB1 ADAMTS5 FGF1 UBE2CP2 CYP26B1 SOCS5P4 OLFML2A RFNG XYLT1 RPS20P33 CTNNAL1 SRP68P2 SERPINE3
COL12A1 ANKRD1 ZNF214 RGS4 ITGA11 GARIN1B LRRC59 OCRL MEMO1P1 CYP2U1 SHB SMIM17 P3H2 ZNF503 ARL4D KRT17 RHOD CCN3 GAS1 RPL23AP81 FGF2 MXRA5 NDNF OR2A1 ADAMTS3
ANKRD35 RAB40A PCOLCE IL1R1 BACE2 PCGF2 ACOT1 NFKBIL1 TBC1D29P GLRB SNX33 MTHFD1L GLI1 GTF2IP23 KDELR2 LAMA1 ABCG4 R3HDM2P1 CHST3 LGALS1 LRIG3 CTAGE4 TMEM240 MRPL9P1 CLMP
MATN3 UBASH3B TATDN2P2 ZNF324B PRSS12 ARMCX2 THSD4 CDK15 FOXF2 OSMR ASAP3 ARHGAP23 MAP3K6 ARHGEF2 MEIS3P2 ARHGEF25 SEC16B SLC22A13 FAM171A1 PKDCC LARP6 SLC16A8 PLCB3 COL1A2 FAM90A24
MYADML2 PCDHGA3 SLC39A13 NIBAN2 SGMS2 ERLEC1P1 ISCA1P4 CCNO MARVELD1 MARK2P9 MAGOH2P TIMP1 IL6 RFX8 PITPNM3 SMTN UQCRBP3 GGTLC4P TAS2R6P PARS2 ZXDA ASPHD1 BTN2A3P FKBP9 ZNF668
PPP1R3C ZBTB12 AK5 FOXC1 LRRIQ4 SMIM10L2B MEIS3 S100A5 TSHZ3 EDN1 PDIA5 KRT81 ANO1 KCNE2 IKBIP TM6SF2 SLC2A12 CSPG4P10 FHOD3 ATE1OSP F2RL2 APBB2 STIMATE HEG1 RTL9
RRAS2 FBXO10 ANKDD1B TLCD4-RWDD3 PFN1P4 ZFP69B PACSIN3 BGN SYNJ2 PRR7 KBTBD11-OT1 ZNF705A TATDN2P3 C1R ATP5MF-PTCD1 LAMB1 DEPDC1 CTSK MICALL2 KRTAP2-3 WASH4P LOXL2 CEP55 SMIM43 NBL1
TICAM2 CCDC106 PCDHB10 ANPEP PTHLH B3GLCT VAT1 DUSP5P1 PLXNA4 SPEG PRDM6 TENM3 DEPTOR SELENOM GOLGA2P10 ZDHHC8 KIF28P MYPN SH2D4A OLFM5P PLEKHF1 ENPEP CCDC74B TRPC3 NDOR1
ARHGAP23P1 SRP68P3 PYGB ELOVL4 LRRC17 IGFN1 POGLUT3 CREB3L1 GPR3 ALG1L2 FAT4 DCN DCBLD2 UFSP1 TRBV26OR9-2 SLFN5 SCFD2 CPNE7 TMEM158 TLN2 TTC4P1 ALX1 A4GALT ZNF784 FZD1
CSNK2A3 FAM20C RECK SLC39A7 FAM27E3 ZNF449 EXTL1 VANGL1 TUBB2BP1 FLNB ANKRD13B COL1A1 ADAM21 TRIO TEX21P NKAPL ASIC5 TICAM1 KAZALD1 PARVA ZNF137P RANP4 PPM1AP1 MDGA1 GJC2
IGSF23 P3H3 LHFPL6 STC2 ZBTB22 MCTS2 FANK1 RCN1 PRSS35 FGF7 GPR78 CEMIP PTPRK PITX2 FBXO17 ATP5PBP5 ANKS6 KRT8P14 KRTAP1-5 KRT79 HES4 SNRPGP15 RASSF8 RPL7AP28 ITGA7
RARG HNRNPUL2-BSCL2 SLC16A13 GALNT18 USP35 FAM228A CCL27 ANKRD53 FAT1 DUSP8P1 GPR135 TEAD1 PLA2G4A ACAN PCDHB15 CYCSP24 CICP7 FBXW10B CGB3 OR10A3 SGPP1 PKD1P1 NT5DC2 MAP1A CCDC8
SYS1-DBNDD2 GALNT5 EVA1A NXPE2 SEMA3C BIVM-ERCC5 LOXL4 HSPE1P26 HMGN1P8 GALNT3 MFAP2 PSAT1 PDLIM7 RAB11FIP5 HSPB2 MYEOV WASF3 UBTD1 DUSP14 INHBB CBS RCAN2 ASS1P12 MID2 CDKN2A
ARID3C HECW2 MYOF FCRLA ADAMTS1 LRRC15 FAM106C SH3GL1P2 LRP1 APLN SPATA20 MET BPGM ITPRIP MMP2 STON1 COX7A1 CNOT12 TNC CD276 CDH13 BAG2 SPA17P1 FJX1 TEAD2
EPDR1 EFNB1 EXT1 NPAS4 GARIN1A HAS1 G6PD ZNF416 SLC25A1P5 RPSAP41 SRGAP2D NUDT4B KY DCLK1 LHFPL2 YKT6 KCTD15 RNF224 IRS1 TFPI2 ZNF865 FBXO39 RAB32 SAMD11 CFH
HEY2 CGREF1 CASTOR1 PC PKD2 GRB14 ADAMTSL5 FSCN2 CDK3 LOC102724560 STS ITGB1P1 SSR4P1 BLZF2P RIN1 SLC9A1 ETV5 NFIX MMP1 AK4P1 ANKRD29 IL17B LAMA2 VASN MAMDC2
GDF5 ZNF697 OR2S2 USP17L2 PABPC5 PLOD1 DUX4L26 TMED7-TICAM2 HECTD2 EMILIN1 PADI1 NACC2 SLIT2 CSRP1 SPHK1 PENK PCDHGA2 HSPA8P15 BUD13P1 DRGX LAMP5 HHIPL1 CYTH3 SERPINA12 TFAP2A
MAPK7 HCG9P5 OR13E1P ADM2 ASB1 LZTS1 RAP1BP1 ENG FAM3C2P FKBPL TMEM200B PCDHGC3 SLC35E1P1 SPOCK1 HHAT GNA14 NCS1 CMKLR1 LCN1 ANXA10 CLUHP10 GLIPR1 RBM24 SPESP1 SMO
BBS12 CLDN1 CDRT15P1 CRLF1 LMNA HSPB7 VCAM1 FOXO3B CDC42EP1 HIPK4 MSX2 RAB3IL1 ENPP7P12 PAMR1 FOXD1 MIPEPP3 CDH2 CT62 TXNDC5 STEAP1 CDCA4P1 SNX7 NRBF2P5 PLXNB3 CD151
CARD10 CYP2A6 IGFBP3 SLC7A5 ZFHX2 MYL9 MYO1B SLC2A10 INSRR ARHGEF19 CPA4

Gene list: OSTEOBLAST
